# negative regulation of apolipoprotein binding (GO:2000657)

Organism: Mus musculus
Source: miEAA, GO Annotations indirect mature

microRNAs (1):
- mmu-miR-15a-5p
